Organism: Homo sapiens
Source: Harmonizome dataset HMDB Metabolites of Enzymes
Set type: metabolite
Association: protein-metabolite associations by manual literature curation
Measurement: association by literature curation

Genes (34):
CETP APOC3 MOGAT1 LPL P4HB DGAT1 APOE CPT2 MOGAT2 CPT1A APOA1 PNPLA4 SLC27A1 MOGAT3 PNPLA3 CES1 CEL MGLL LIPG CD36 PNLIP PLB1 LIPF APOB CPT1B
LIPA DGAT2 PNLIPRP2 LIPE APOA5 APOA4 MTTP PNLIPRP1 LIPC

Gene list: TG(14:0/20:3n6/24:1(15Z))
Link: http://www.hmdb.ca/metabolites/HMDB42615
